COMPARTMENTS Text-mining Protein Localization Evidence Scores
Organism: Homo sapiens
Source: Harmonizome
gene-cellular compartment co-occurrence scores from text-mining biomedical abstracts

## eukaryotic 48s preinitiation complex
A protein complex composed of the small ribosomal subunit, eIF3, eIF1A, methionyl-initiatior methionine and a capped mRNA. The complex is initially positioned at the 5'-end of the capped mRNA. (Gene Ontology, GO_0033290)
Genes: EIF5

## noc4p-nop14p complex
A heterodimer associated with precursors of the eukaryotic small ribosomal subunit, including the 90S preribosome; involved in small subunit biogenesis. (Gene Ontology, GO_0030692)
Genes: GOLPH3, DNAH8

## ulk1-atg13-fip200 complex
A protein complex that is essential for mammalian autophagy, and consists of at least 3 proteins: ULK1, ATG13 and RB1CC1(FIP200). This complex is the mammalian counterpart of Atg1-Atg13-Atg17 in yeast. (Gene Ontology, GO_0070969)
Genes: RB1CC1, ATG101, TFEB, ULK1, MTOR, SQSTM1

## swi5-swi2 complex
A protein complex involved that contains proteins known in Schizosaccharomyces as Swi5 monomers and Swi2, and is involved in mating type switching. (Gene Ontology, GO_0034974)
Genes: RAD51D, SMARCA1

## elaioplast
A leucoplast in which oil is stored. (Gene Ontology, GO_0009545)
Genes: PDHA1

## syntaxin-6-syntaxin-16-vti1a complex
A SNARE complex that contains syntaxin 6, syntaxin 16, and Vti1a (or orthologs thereof). (Gene Ontology, GO_0070067)
Genes: COG6, VAMP4, STX16, STX6

## rhp55-rhp57 complex
A conserved heterodimeric DNA recombinase mediator complex that contains the RecA family proteins Rhp55p and Rph57 in Schizosaccharomyces, or orthologs thereof (e.g. Rad55p and Rad57p in Saccharomyces). (Gene Ontology, GO_0033062)
Genes: RAD51, RAD54L, RAD52, SMARCA2, SMARCA4, ATM

## spitzenkorper
Structure within the hyphal tip of filamentous fungi that acts as an organizing center for hyphal tip growth; may function to supply vesicles to the elongating tip and/or to organize cytoskeletal microfilaments. (Gene Ontology, GO_0031521)
Genes: STK38, CDC42, CACNA1S

## prothylakoid
Underdeveloped thylakoids found in etioplasts, lacking competent photosynthetic membranes. Rapidly develop into mature thylakoids in the presence of light. (Gene Ontology, GO_0042649)
Genes: PIF1, DECR1, ALB

## pterinosome
A tissue-specific, membrane-bounded cytoplasmic organelle within which pteridine pigments are synthesized and stored. Pterinosomes are synthesized in xanthophores and erythrophore cells and are yellow, orange or red in appearance. (Gene Ontology, GO_0043700)
Genes: TYR, XDH, MLANA, ENO2, POMC

## mucocyst
A small subcellular vesicle, surrounded by a membrane, in the pellicle of ciliate protozoans that discharges a mucus-like secretion. (Gene Ontology, GO_0036000)
Genes: SORT1, HPD, CACNA1B, SDF4, INS, CTSS

## traf2-gstp1 complex
A protein complex comprising tumor necrosis factor (TNF) receptor-associated factor 2 (TRAF2) and glutathione S-transferase pi 1 (GSTP1). This complex is thought to disrupt the TNF signaling cascade, thus down-regulating inflammatory responses. (Gene Ontology, GO_0097057)
Genes: TRAF2, GSTP1, GSTM2

## haus complex
A protein complex that localizes to interphase centrosomes and to mitotic spindle tubules and regulates mitotic spindle assembly and centrosome integrity; in human, the complex consists of eight subunits, some of which are homologous to subunits of the Drosophila Augmin complex. (Gene Ontology, GO_0070652)
Genes: NUMA1

## mis6-sim4 complex
A protein complex that forms part of the inner centromere, which is involved in the loading of the centromeric histone h3 variant CENP-A onto centromeres and in centromere specific heterochromatin formation. The complex contains about 12 proteins, of which two are known as Mis6 and Sim4 in S. pombe and CENP-I and CENP-H in human. (Gene Ontology, GO_0031511)
Genes: HIPK3, KNL1

## cak-ercc2 complex
A protein complex formed by the association of the cyclin-dependent protein kinase activating kinase (CAK) holoenzyme complex with ERCC2. (Gene Ontology, GO_0070516)
Genes: GTF2H4, CCNH, ERCC2, CDK7

## astra complex
A protein complex that is part of the chromatin remodeling machinery; the acronym stands for ASsembly of Tel, Rvb and Atm-like kinase. In Saccharomyces cerevisiae this complex includes Rvb1p, Rvb2p, Tra1p, Tel2p, Asa1p, Ttilp and Tti2p. (Gene Ontology, GO_0070209)
Genes: TTI1, FBXO44, PIK3CG, TGFBR2

## ego complex
A vacuolar membrane-associated protein complex that is required for activation of microautophagy during exit from rapamycin-induced growth arrest. In budding yeast, S. cerevisiae, this complex includes Gtr1p, Gtr2p, Meh1p, and Slm4p. (Gene Ontology, GO_0034448)
Genes: EGOT, SEH1L, SEC13

## scintillon
A body present in the cytoplasm of some dinoflagellates, which is the source of bioluminescence; emits light on acidification in the presence of oxygen. (Gene Ontology, GO_0036007)
Genes: PEG10

## mpf complex
A complex consisting of a Cdc2-class (also known as Cdc28) cyclin-dependent kinase and an M-phase cyclin such as S. pombe Cdc13. The MPF complex phosphorylates and activates the anaphase promoting complex (APC). (Gene Ontology, GO_0031387)
Genes: CCNB2, CDK1, CKS2, CCNB1

## trc complex
An ER membrane insertion complex that contains subunits that recognize two types of transmembrane domain signals. In budding yeast the complex contains Get4p, Get5p, Sgt2p, and at least two heat shock proteins (HSPs). (Gene Ontology, GO_0072380)
Genes: GET3, DNAH8

## angiogenin-pri complex
A stable heterodimer of angiogenin and placental ribonuclease inhibitor; interaction between angiogenin and PRI prevents angiogenin binding to its receptor to stimulate angiogenesis. (Gene Ontology, GO_0032311)
Genes: RNH1, ANG, RNASE1, RNASEH2A

## mcm8-mcm9 complex
A hexameric protein complex composed of MCM8 and MCM9 and involved in homologous recombination repair following DNA interstrand cross-links. (Gene Ontology, GO_0097362)
Genes: MCM9, RAD51, MCM8

## laminin-2 complex
A laminin complex composed of alpha2, beta1 and gamma1 polypeptide chains. (Gene Ontology, GO_0005607)
Genes: DAG1

## ku70:ku80 complex
Heterodimeric protein complex composed of a 70 kDa and a 80 kDa subunit, binds DNA through a channel formed by the heterodimer. Functions in DNA double stranded break repair, chromosome maintenance, transcription regulation, V(D)J recombination, and activation of DNA-PK. (Gene Ontology, GO_0043564)
Genes: XRCC4, PRKDC

## u4atac/u6atac snrnp
A ribonucleoprotein complex that contains base-paired U4atac and U6atac small nuclear RNAs. (Gene Ontology, GO_0071002)
Genes: SART3

## microneme lumen
The volume enclosed by the microneme membrane. (Gene Ontology, GO_0034494)
Genes: VWF

## laminin-9 complex
A laminin complex composed of alpha4, beta2 and gamma1 polypeptide chains. (Gene Ontology, GO_0043258)
Genes: LAMA4, LAMB2, IGFBP5, LAMC1, EGFR

## acrosomal lumen
The volume enclosed within the acrosome membrane. (Gene Ontology, GO_0043160)
Genes: NAPA

## i-aaa complex
Protease complex of the mitochondrial inner membrane whose catalytic residues lie on the intermembrane space side of the inner membrane; involved in mitochondrial protein turnover. Contains a subunit belonging to the AAA family of ATP-dependent metalloproteases. (Gene Ontology, GO_0031942)
Genes: AAAS, NDUFB6, YME1L1, PCLAF, CRP

## sec62/sec63 complex
A protein complex involved in the posttranslational targeting of proteins to the ER. In yeast, it is a tetrameric complex consisting of Sec62p, Sec63p, Sec71p and Sec72p. (Gene Ontology, GO_0031207)
Genes: SEC62, SEC63, SEC61A1

